B cell activation
Mus musculus, PANTHER Pathway, Enrichment Map gene sets

Identifier: P00010
Note: members projected from human orthologs

Genes (52):
- Sos2 (SOS Ras/Rho guanine nucleotide exchange factor 2)
- Hras (Hras proto-oncogene, GTPase)
- Btk (Bruton agammaglobulinemia tyrosine kinase)
- Jun (Jun proto-oncogene, AP-1 transcription factor subunit)
- Mapk11 (mitogen-activated protein kinase 11)
- Map3k3 (mitogen-activated protein kinase kinase kinase 3)
- Lyn (Lyn proto-oncogene, Src family tyrosine kinase)
- Cd79a (CD79A antigen (immunoglobulin-associated alpha))
- Mapk1 (mitogen-activated protein kinase 1)
- Araf (Araf proto-oncogene, serine/threonine kinase)
- Itpr2 (inositol 1,4,5-triphosphate receptor 2)
- Blnk (B cell linker)
- Cd19 (CD19 antigen)
- Grb2 (growth factor receptor bound protein 2)
- Map3k2 (mitogen-activated protein kinase kinase kinase 2)
- Itpr3 (inositol 1,4,5-triphosphate receptor 3)
- Prkcd (protein kinase C, delta)
- Ikbkb (inhibitor of kappaB kinase beta)
- Rac1 (Rac family small GTPase 1)
- Pik3ca (phosphatidylinositol-4,5-bisphosphate 3-kinase catalytic subunit alpha)
- Pik3cb (phosphatidylinositol-4,5-bisphosphate 3-kinase catalytic subunit beta)
- Mapk12 (mitogen-activated protein kinase 12)
- Ppp3cb (protein phosphatase 3, catalytic subunit, beta isoform)
- Syk (spleen tyrosine kinase)
- Mapk3 (mitogen-activated protein kinase 3)
- Cd79b (CD79B antigen)
- Mapk14 (mitogen-activated protein kinase 14)
- Prkcb (protein kinase C, beta)
- Nfkbil1 (nuclear factor of kappa light polypeptide gene enhancer in B cells inhibitor like 1)
- Raf1 (Raf1 proto-oncogene, serine/threonine kinase)
- Mapk8 (mitogen-activated protein kinase 8)
- Map2k1 (mitogen-activated protein kinase kinase 1)
- Map2k2 (mitogen-activated protein kinase kinase 2)
- Rac2 (Rac family small GTPase 2)
- Vav3 (vav guanine nucleotide exchange factor 3)
- Pik3cd (phosphatidylinositol-4,5-bisphosphate 3-kinase catalytic subunit delta)
- Plcg2 (phospholipase C, gamma 2)
- Sos1 (SOS Ras/Rac guanine nucleotide exchange factor 1)
- Ptpn6 (protein tyrosine phosphatase, non-receptor type 6)
- Nfkbia (nuclear factor of kappa light polypeptide gene enhancer in B cells inhibitor, alpha)
- Itpr1 (inositol 1,4,5-trisphosphate receptor 1)
- Ptprc (protein tyrosine phosphatase receptor type C)
- Mapk13 (mitogen-activated protein kinase 13)
- Mapk9 (mitogen-activated protein kinase 9)
- Vav1 (vav guanine nucleotide exchange factor 1)
- Vav2 (vav guanine nucleotide exchange factor 2)
- Fos (Fos proto-oncogene, AP-1 transcription factor subunit)
- Chuk (conserved helix-loop-helix ubiquitous kinase)
- Mapk10 (mitogen-activated protein kinase 10)
- Nras (Nras proto-oncogene, GTPase)
- Cd22 (CD22 antigen)
- Ppp3ca (protein phosphatase 3, catalytic subunit, alpha isoform)
